Organism: Homo sapiens
Source: Harmonizome
Gene-disease associations curated from genetic association studies

NLRP1, NLRP3 (celiac disease; dermatitis, atopic; diabetes mellitus, insulin-dependent; diabetes mellitus, type 1; eczema allergic; disease cluster belonging to disease group immune (Genetic Association Database))
NOS3 (cleft lip with cleft palate; cleft lip without cleft palate; cleft lip; disease cluster belonging to disease group developmental (Genetic Association Database))
HFE (diabetes mellitus; dupuytren contracture; hemochromatosis; liver diseases; disease cluster belonging to disease group unknown (Genetic Association Database))
RDH5 (cone dystrophy; A retinal disease that is characterized by the loss of cone cells, the photoreceptors responsible for both central and color vision. (Human Disease Ontology, DOID_0050795))
ACE, AGT, APOA1, IL1RN, ITGB3, SERPINE1 (coronary atherosclerosis; Coronary artery disease, also called atherosclerotic heart disease, is the result of atheromatous plaques within the coronary arteries leading to myocardial ischemia and infarction. (Human Phenotype Ontology, HP_0004929))
IL1RN (cardiovascular diseases; kidney failure; kidney; failure; peritonitis; disease cluster belonging to disease group cardiovascular (Genetic Association Database))
FAS (cardiovascular risk; polycystic ovary syndrome; disease cluster belonging to disease group cardiovascular (Genetic Association Database))
APOE, LRP1, PSEN1, SERPINA3 (cerebral amyloid angiopathy; An amyloidosis where amyloid protein progressively deposits in cerebral blood vessel walls with subsequent degenerative vascular changes that usually result in spontaneous cerebral hemorrhage, ischemic lesions and progressive dementia. (Human Disease Ontology, DOID_9246))
NKX2-5 (progressive av-block and anomalous venous return; disease cluster belonging to disease group cardiovascular (Genetic Association Database))
CCR5 (chlamydia infections; genital diseases, female; infertility, female; inflammation; disease cluster belonging to disease group infection (Genetic Association Database))
DPP10, PHF11, RCBTB1, SETDB2 (asthma; eczema; hay fever; hypersensitivity; respiratory sounds; rhinitis, allergic, perennial; rhinitis, allergic, seasonal; disease cluster belonging to disease group immune (Genetic Association Database))
CDKN2A, CDKN2B (coronary disease; diabetes mellitus, type 2; periodontitis; disease cluster belonging to disease group cardiovascular (Genetic Association Database))
IGF1 (fractures, bone; hip fractures; proximal humeral fractures; shoulder fractures; wrist injuries; disease cluster belonging to disease group unknown (Genetic Association Database))
TLR3 (autoimmune diseases; candidiasis, cutaneous; cutaneous candidiasis; cytomegalovirus infections; disease cluster belonging to disease group immune (Genetic Association Database))
HLA-DQA1, HLA-DQB1, HLA-DRB1 (sarcoidosis, pulmonary; tuberculosis, pulmonary; disease cluster belonging to disease group immune (Genetic Association Database))
MC1R (severe acute radiotherapy side effects; disease cluster belonging to disease group other (Genetic Association Database))
BRAF, KRAS (alcoholism; carcinoma, squamous cell; esophageal neoplasms; papillomavirus infections; disease cluster belonging to disease group chemdependency (Genetic Association Database))
VDR (birth height growth to adolescence and adult stature; disease cluster belonging to disease group normalvariation (Genetic Association Database))
PON1 (cholesterol, hdl; triglycerides; lipids; disease cluster belonging to disease group metabolic (Genetic Association Database))
ACSM1, ACSM3 (cholesterol, hdl; hypertension; disease cluster belonging to disease group metabolic (Genetic Association Database))
CCR2, CCR5, CXCL12 (human t lymphotropic virus type i infection; disease cluster belonging to disease group infection (Genetic Association Database))
PPARGC1A (diabetes, type 2; insulin; lipids; obesity; disease cluster belonging to disease group metabolic (Genetic Association Database))
BGLAP (bone mineral density (bmd) / quantitative ultra sound (qus); disease cluster belonging to disease group metabolic (Genetic Association Database))
APP, MAPT, PSEN1, PSEN2 (alzheimer's disease; attention deficit disorder; conduct disorder; oppositional defiant disorder; dementia, frontotemporal; disease cluster belonging to disease group neurological (Genetic Association Database))
AKR1B1 (coronary disease; diabetes mellitus, type 2; diabetic nephropathies;; disease cluster belonging to disease group cardiovascular (Genetic Association Database))
GCH1 (chromosome aberrations; chromosome abnormality; chromosome deletion; dystonic disorders; disease cluster belonging to disease group unknown (Genetic Association Database))
IL4, IL4R, TNF (hepatitis b, chronic; hepatitis c, chronic; liver cirrhosis; disease cluster belonging to disease group infection (Genetic Association Database))
HSPD1 (coronary disease; diabetes mellitus; disease cluster belonging to disease group cardiovascular (Genetic Association Database))
APOE (brain damage, chronic; hypertension; myocardial ischemia; stroke; disease cluster belonging to disease group cardiovascular (Genetic Association Database))
F2, F5 (thrombophilia; thrombosis; varicose veins; disease cluster belonging to disease group hematological (Genetic Association Database))

Collection: GAD Gene-Disease Associations
